Organism: Homo sapiens
Source: miEAA, NPInter mature

microRNAs (3):
hsa-miR-3529-5p, hsa-miR-151a-3p, hsa-miR-379-3p

microRNA set: TDRD10
